utilization of carbon source: absent (galactose)
Saccharomyces cerevisiae S288C, Saccharomyces Genome Database phenotype annotations

Parent terms: is a utilization of carbon source: absent

Genes whose perturbation gives this phenotype (15):
- ARP9 (Arp9p): null, classical genetics PMID:9726966
- ATP1 (F1F0 ATP synthase subunit alpha): null, classical genetics PMID:20979343
- BCY1 (cAMP-dependent protein kinase regulatory subunit BCY1): null, classical genetics, inability to grow on galactose PMID:2823100
- ESS1 (peptidylprolyl isomerase ESS1): conditional, classical genetics, permissive temperature (30°C), unable to grow on galactose-containing media; similar results with ess1-A144T PMID:19332564
- GAL10 (bifunctional UDP-glucose 4-epimerase/aldose 1-epimerase): unspecified, classical genetics PMID:7021320
- GAL7 (UDP-glucose:hexose-1-phosphate uridylyltransferase): unspecified, classical genetics PMID:7021320
- MCD4 (mannose-ethanolamine phosphotransferase MCD4): conditional, classical genetics PMID:9335583
- PGM2 (phosphoglucomutase PGM2): unspecified, classical genetics, respiratory-deficient, petite strain PMID:13887540; unspecified, classical genetics, fermentative growth conditions, respiratory sufficient PMID:13887540
- PLC1 (phosphatidylinositol phospholipase C): null, classical genetics PMID:8383328
- POS5 (NADH kinase): null, classical genetics PMID:20979343
- RGA2 (GTPase-activating protein RGA2): overexpression, classical genetics PMID:17853895
- RIP1 (ubiquinol--cytochrome-c reductase catalytic subunit RIP1): null, classical genetics PMID:20979343
- SNF8 (ESCRT-II subunit protein SNF8): null, classical genetics PMID:1752413
- SPT3 (transcriptional regulator SPT3): null, classical genetics PMID:19841091
- STT4 (1-phosphatidylinositol 4-kinase STT4): conditional, classical genetics, permissive temperature PMID:10913179
